Negative Regulation of Synaptic Transmission (GO:0050805)
Homo sapiens, Enrichr library GO Biological Process 2026

Set type: genes annotated to a Gene Ontology biological process
Resource: http://www.geneontology.org/

Genes (26):
- ACHE (acetylcholinesterase (Yt blood group))
- ADIPOQ (adiponectin, C1Q and collagen domain containing)
- ARF1 (ARF GTPase 1)
- ATAD1 (ATPase family AAA domain containing 1)
- COLQ (collagen like tail subunit of asymmetric acetylcholinesterase)
- CTNNB1 (catenin beta 1)
- DLG4 (discs large MAGUK scaffold protein 4)
- DRD2 (dopamine receptor D2)
- DRD3 (dopamine receptor D3)
- GABRA4 (gamma-aminobutyric acid type A receptor subunit alpha4)
- GABRB1 (gamma-aminobutyric acid type A receptor subunit beta1)
- GABRB2 (gamma-aminobutyric acid type A receptor subunit beta2)
- GABRB3 (gamma-aminobutyric acid type A receptor subunit beta3)
- GABRG2 (gamma-aminobutyric acid type A receptor subunit gamma2)
- GRIK3 (glutamate ionotropic receptor kainate type subunit 3)
- HSPG2 (heparan sulfate proteoglycan 2)
- IL1B (interleukin 1 beta)
- PICK1 (protein interacting with PRKCA 1)
- PLK2 (polo like kinase 2)
- PMCH (pro-melanin concentrating hormone)
- PRRT1 (proline rich transmembrane protein 1)
- PTEN (phosphatase and tensin homolog)
- SHANK2 (SH3 and multiple ankyrin repeat domains 2)
- SLC24A1 (solute carrier family 24 member 1)
- SLC24A2 (solute carrier family 24 member 2)
- STXBP1 (syntaxin binding protein 1)
